Organism: Mus musculus
Source: Alliance of Genome Resources curated wild-type expression
Aspect: anatomical structure

Genes expressed here (1):
- Bmp2 (bone morphogenetic protein 2): (TS21, RNA in situ) PMID:8651889

Further genes annotated to more specific terms (3):
- Gas1 (growth arrest specific 1)
- Sox2 (SRY (sex determining region Y)-box 2)
- Dusp6 (dual specificity phosphatase 6)

Structure: upper jaw tooth dental lamina
Identifier: EMAPA:32859
Parent terms: is a dental lamina; part of upper jaw tooth epithelium
Child terms with annotated genes: upper jaw incisor dental lamina (2); upper jaw molar dental lamina (2)
